PMC2852602__F2
Homo sapiens, Harmonizome dataset PFOCR Pathway Figure Associations 2024

TLR/IL-1R signalling pathways (Pathway Figure Optical Character Recognition, )

Study: PMC2852602
Link: https://pfocr.wikipathways.org/figures/PMC2852602__F2.html
Set type: pathway
Association: protein-pathway associations extracted from figures in published literature
Measurement: association by literature curation

Genes (15):
- TLR4 (toll like receptor 4)
- TLR5 (toll like receptor 5)
- TAB2 (TGF-beta activated kinase 1 (MAP3K7) binding protein 2)
- TIRAP (TIR domain containing adaptor protein)
- TLR6 (toll like receptor 6)
- TRAF3 (TNF receptor associated factor 3)
- TLR2 (toll like receptor 2)
- MYD88 (MYD88 innate immune signal transduction adaptor)
- TLR3 (toll like receptor 3)
- IRAK2 (interleukin 1 receptor associated kinase 2)
- IRAK4 (interleukin 1 receptor associated kinase 4)
- TLR7 (toll like receptor 7)
- TRAF6 (TNF receptor associated factor 6)
- CD36 (CD36 molecule (CD36 blood group))
- TLR9 (toll like receptor 9)
